PMC10363146-41598 2023 38681 MOESM1 ESM.pdf-497-ULK4 ULK4
Homo sapiens, Enrichr library Rummagene kinases

Study: PMC10363146
Set type: gene sets mined from supplementary tables of open-access papers
Resource: https://rummagene.com/

Genes (24):
- APEX1 (apurinic/apyrimidinic endodeoxyribonuclease 1)
- DEFB109B (defensin beta 109B)
- DLX6 (distal-less homeobox 6)
- DNAJB5 (DnaJ heat shock protein family (Hsp40) member B5)
- DRC5 (dynein regulatory complex subunit 5)
- EIF4B (eukaryotic translation initiation factor 4B)
- ENAH (ENAH actin regulator)
- FMNL2 (formin like 2)
- GPI (glucose-6-phosphate isomerase)
- GTPBP2 (GTP binding protein 2)
- IFIT1 (interferon induced protein with tetratricopeptide repeats 1)
- IFIT1B (interferon induced protein with tetratricopeptide repeats 1B)
- NDUFV1 (NADH:ubiquinone oxidoreductase core subunit V1)
- NKIRAS1 (NFKB inhibitor interacting Ras like 1)
- NR2C2 (nuclear receptor subfamily 2 group C member 2)
- OR5AU1 (olfactory receptor family 5 subfamily AU member 1)
- PHTF1 (putative homeodomain transcription factor 1)
- PIK3C3 (phosphatidylinositol 3-kinase catalytic subunit type 3)
- RAB9A (RAB9A, member RAS oncogene family)
- RBSN (rabenosyn, RAB effector)
- RTN4IP1 (reticulon 4 interacting protein 1)
- STAC2 (SH3 and cysteine rich domain 2)
- TEC (tec protein tyrosine kinase)
- YBX3 (Y-box binding protein 3)
